Set: Rab protein signal transduction (GO:0032482)
Species: Drosophila melanogaster
Database: FlyEnrichr library GO Biological Process 2018
Set type: genes annotated to a Gene Ontology biological process

Genes (36):
Rab9Fb, Rab35, Rab5, Rab30, CG6607, Rab9E, Rab7, Rab19, Rab11, Rab6, CG15399, Rab18, RabX6, Rab14, RabX2, Rab26, RabX4, Rab23, Rab32, Rab9Db, Rab9Fa, Rab2, Rab40, Rab9D, Rab21,
RabX1, Rab10, Rab8, Rab1, Rab4, CG4789, Rab9, Rab39, Rab3, RabX5, Rab27
